Organism: Homo sapiens
Source: miEAA, GO Annotations indirect mature

microRNAs (40):
hsa-let-7a-3p, hsa-let-7b-3p, hsa-let-7f-1-3p, hsa-miR-1-3p, hsa-miR-1225-5p, hsa-miR-192-5p, hsa-miR-214-3p, hsa-miR-215-5p, hsa-miR-218-5p, hsa-miR-25-3p, hsa-miR-300, hsa-miR-335-5p, hsa-miR-361-3p, hsa-miR-3662, hsa-miR-3679-3p, hsa-miR-381-3p, hsa-miR-3973, hsa-miR-4286, hsa-miR-4301, hsa-miR-4666a-3p, hsa-miR-484, hsa-miR-5088-5p, hsa-miR-520g-3p, hsa-miR-520h, hsa-miR-548ac,
hsa-miR-548ae-3p, hsa-miR-548ah-3p, hsa-miR-548aj-3p, hsa-miR-548am-3p, hsa-miR-548aq-3p, hsa-miR-548bb-3p, hsa-miR-548d-3p, hsa-miR-548h-3p, hsa-miR-548j-3p, hsa-miR-548x-3p, hsa-miR-548z, hsa-miR-5681a, hsa-miR-7844-5p, hsa-miR-7849-3p, hsa-miR-98-3p

microRNA set: leukocyte aggregation (GO:0070486)
